# Hepatic Encephalopathy

Organism: Homo sapiens
Source: Harmonizome dataset DisGeNET Gene-Disease Associations
Set type: disease
Association: gene-disease associations curated from genetic association studies
Measurement: genetic association by data aggregation from genome-wide association and other genetic association studies

Genes (99):
AFP, ALB, APP, AQP4, AVP, BCHE, BCL2, BDNF, BMAL2, CCL2, CCL4, CD14, CLCA1, CLCA2, CLCA4, CRMP1, CSF2, CXCL1, CXCL2, DAPK2, DBI, DENR, DGUOK, DLD, DNM1L,
EDN1, EPOR, ESR1, F2, G6PD, GABPA, GABRA1, GABRB1, GABRG2, GC, GCA, GLS, GLS2, GLUD1, GLUL, GPT, GRIA1, HIF1A, HMOX1, HSPA5, IFNG, IL10, IL1B, IL6, INSR,
INSRR, ISYNA1, LAMC2, LBP, LTA, MAOA, MAOB, MFN2, MTFMT, NBAS, NFE2L2, NOS1, NOS2, NOX4, OPA1, OPRM1, PCK1, PINK1, PMEL, PML, POLG, PRKDC, PTGS1, S100B, S1PR2,
SERPINA3, SH2D1A, SLC1A2, SLC25A1, SLC25A13, SMUG1, SOD1, SPDEF, STIL, STS, TGFB1, TGFBR2, TGM2, THBS1, TNF, TSPO, TTR, TWNK, UBE2Z, UCP2, USE1, UTRN, XIAP, XPR1

Link: https://www.disgenet.org/browser/0/1/0/C0019151
